microRNA set: regulation of neurotransmitter secretion (GO:0046928)
Species: Homo sapiens
Database: miEAA, GO Annotations indirect mature

microRNAs (130):
- hsa-let-7b-5p
- hsa-let-7c-5p
- hsa-miR-101-3p
- hsa-miR-1184
- hsa-miR-1185-5p
- hsa-miR-1207-5p
- hsa-miR-1251-3p
- hsa-miR-1275
- hsa-miR-128-3p
- hsa-miR-129-5p
- hsa-miR-1305
- hsa-miR-1306-5p
- hsa-miR-130b-3p
- hsa-miR-135b-5p
- hsa-miR-1470
- hsa-miR-149-3p
- hsa-miR-15a-5p
- hsa-miR-15b-5p
- hsa-miR-16-5p
- hsa-miR-190a-3p
- hsa-miR-190a-5p
- hsa-miR-190b-5p
- hsa-miR-192-5p
- hsa-miR-195-5p
- hsa-miR-203a-3p
- hsa-miR-204-5p
- hsa-miR-21-5p
- hsa-miR-211-5p
- hsa-miR-214-3p
- hsa-miR-215-5p
- hsa-miR-221-3p
- hsa-miR-223-3p
- hsa-miR-2277-5p
- hsa-miR-23a-3p
- hsa-miR-26b-5p
- hsa-miR-302c-3p
- hsa-miR-3074-3p
- hsa-miR-3127-3p
- hsa-miR-3141
- hsa-miR-3178
- hsa-miR-3201
- hsa-miR-335-3p
- hsa-miR-335-5p
- hsa-miR-34a-5p
- hsa-miR-3622a-3p
- hsa-miR-3622b-3p
- hsa-miR-3665
- hsa-miR-3679-5p
- hsa-miR-374a-5p
- hsa-miR-3908
- hsa-miR-3960
- hsa-miR-421
- hsa-miR-424-5p
- hsa-miR-4267
- hsa-miR-4274
- hsa-miR-4287
- hsa-miR-4307
- hsa-miR-4446-5p
- hsa-miR-4447
- hsa-miR-4467
- hsa-miR-4472
- hsa-miR-4519
- hsa-miR-4524a-5p
- hsa-miR-4524b-5p
- hsa-miR-4525
- hsa-miR-4534
- hsa-miR-4640-5p
- hsa-miR-4665-5p
- hsa-miR-4667-3p
- hsa-miR-4668-5p
- hsa-miR-4685-3p
- hsa-miR-4688
- hsa-miR-4723-5p
- hsa-miR-4724-5p
- hsa-miR-4726-5p
- hsa-miR-4728-5p
- hsa-miR-4736
- hsa-miR-4755-5p
- hsa-miR-4763-3p
- hsa-miR-4767
- hsa-miR-4791
- hsa-miR-486-3p
- hsa-miR-497-5p
- hsa-miR-499a-3p
- hsa-miR-5006-3p
- hsa-miR-5010-5p
- hsa-miR-5011-5p
- hsa-miR-503-5p
- hsa-miR-505-3p
- hsa-miR-505-5p
- hsa-miR-510-3p
- hsa-miR-520f-3p
- hsa-miR-548ae-3p
- hsa-miR-548ah-3p
- hsa-miR-548aj-3p
- hsa-miR-548am-3p
- hsa-miR-548aq-3p
- hsa-miR-548j-3p
- hsa-miR-548x-3p
- hsa-miR-5698
- hsa-miR-574-3p
- hsa-miR-6132
- hsa-miR-625-5p
- hsa-miR-642a-5p
- hsa-miR-646
- hsa-miR-6499-5p
- hsa-miR-6505-5p
- hsa-miR-6721-5p
- hsa-miR-6736-3p
- hsa-miR-6743-5p
- hsa-miR-6749-5p
- hsa-miR-6756-3p
- hsa-miR-6765-3p
- hsa-miR-6785-5p
- hsa-miR-6825-5p
- hsa-miR-6826-3p
- hsa-miR-6832-3p
- hsa-miR-6836-5p
- hsa-miR-6838-5p
- hsa-miR-6870-5p
- hsa-miR-6883-5p
- hsa-miR-7111-5p
- hsa-miR-7112-5p
- hsa-miR-7159-5p
- hsa-miR-7844-5p
- hsa-miR-7977
- hsa-miR-8072
- hsa-miR-8082
- hsa-miR-92a-2-5p
- hsa-miR-92a-3p
